GOBP_REGULATION_OF_POST_TRANSLATIONAL_PROTEIN_MODIFICATION
Mus musculus, MSigDB 2026.2.Mm, GO biological process

regulation of post-translational protein modification

Exact source: GO:1901873

Members (243):
Ube2s, Mapk9, Siah2, Tm9sf5, Ubxn1, Gnl3, Huwe1, Gsk3b, Lrrk2, Mastl, Senp2, Cdk1, Epas1, Prkcg, Dcun1d5, Mad2l2, Dcun1d1, Atg5, Kdm1a, Pabpn1l, Stk33, Birc3, Cd300ld3, Usp44, Zc3h12a,
Bex2, Caml, Skp2, Arrdc4, Nsmce3, Inava, Spopl, Laptm5, Pias3, Phf23, Fzr1, Nod2, Kctd10, Trim21, Fanci, Itch, Hspbp1, Ubqln1, Akt1, Xiap, Ppia, Abl1, Trib3, Spry2, Tgfbr1,
Usp4, Pink1, Ubb, Pdcd6, Ube2b, Chp1, Hsp90aa1, Hdac8, Flcn, Dcun1d3, Bcl10, Commd1, Traf7, Cblb, Minar1, Mul1, Npm1, Ufl1, Tollip, Gabarap, Mtbp, Gtpbp4, Abca2, Cav1, Sprtn,
Wdr48, Paxip1, Fscb, P3h1, Nop53, Otud4, Hamp2, Cep78, Cep63, Ivns1abp, Prkn, Gps2, Marchf7, Foxf2, Derl1, Tnip1, Gsk3a, Amer1, Nscme3l, Vcp, Sash1, Ube2v2, Park7, Septin4, Daxx,
N4bp1, Axin1, Rnf111, Per2, Ripk2, Gclc, Hamp, Tsg101, Tnfaip3, Psmd10, Aimp2, Uba2, Bag5, Ctnnb1, Cops9, Pinx1, Tspyl5, Hdac4, Fbxw7, Rassf1, Dtx3l, Cdc14b, Epm2a, Tank, Stub1,
Rela, Arrb2, Ddx3x, Hspa1a, Sh3rf2, Prmt3, Washc1, Atg7, Peli1, Gnl3l, Cdk5, Isg15, Tcf25, Cdkn2a, Tbc1d7, Cdc20, Sqstm1, Ube2n, Fam107a, Birc5, Nmi, Rpl11, Golga2, Nlrc3, Nhlrc1,
Angpt1, Wbp1l, Mad2l1, Svbp, Hmg20a, Mapk15, Rnf40, Rbx1, Cul3, Dnaja3, Fam170a, Sphk1, Hspa5, Gbp4, Ndfip2, Mycbp2, Dcun1d4, Rnf180, Fbxo4, Pttg1ip, Fbxo5, Rchy1, Mapk8, U2af2, Crtap,
Parp10, Sae1, Ngf, Fbxo33, Nxn, Rwdd3, Hdac3, Rps2, Klhl40, Wfs1, Fancm, Trim44, Dcun1d2, Arnt, Rassf5, Hsp90ab1, Arrb1, Cry1, Birc2, Pias4, Ticam1, Ube2d1, Birc7, Hspa1b, Arrdc3,
Vps28, Capn3, Ndfip1, Fyn, Pias1, Rasd2, Prickle1, Bmi1, Mta1, Bag2, Cdk5rap3, Spsb4, Rps3, Sirt7, Fbxo2, Ptpn22, Herpud1, Dnaja1, Ube2v1, Tspo, Adgrb1, Ttc36, Egr1, Pef1, Peli3,
Hif1a, Plaa, Prkce, Ogt, Fgfr3, Bex3, Ube3a, Chfr, Bex1, Mtor, Rpl5, Wnk1, Ubxn2a, Dysf, Dnajb2, Bex4, Hmg20b, Ahrr
